myeloid cell homeostasis
Danio rerio, Gene Ontology annotations

The process of regulating the proliferation and elimination of myeloid cells such that the total number of myeloid cells within a whole or part of an organism is stable over time in the absence of an outside stimulus.

Identifier: GO:0002262
Parent terms: is a immune system process; is a homeostasis of number of cells
Child terms with annotated genes: neutrophil homeostasis (5); erythrocyte homeostasis (84)
Aspect: biological process
Evidence codes: IMP mutant phenotype

Genes annotated directly (1):
- kdm6bb (lysine demethylase 6B b): acts upstream of or within, IMP PMID:29378332

Further genes annotated to more specific terms (88):
nr4a3 ago2 sema3fb kmt2a gbp4 rpl35 flvcr1 epob gata2a piezo1 hbba2 atp5if1a cul4a slc25a38a arhgef12b ptpn9a cdc73 klf6a rasa3 tp53 hemgn epb41b vap rps15a smim1
slc40a1 alas2 cdan1 atp5if1b trim33 melk slc48a1b adnpb ash2l rpl27 mims2 lmo2 ufl1 bdh2 epoa nemp1 ism1 myb ddx41 adnp2a cdin1 phf8 tet2 sfxn4 arhgef12a
klf1 dok2 sptb ncoa4 spi1b numbl si:ch1073-75o15.3 hdac9b cicb chd7 egln1a hbae5 csnk2b hscb klf3 abcb10 prdm15 actr2b egln1b hmgcs1 adnpa hbba1 clpxa smarca1 prdm12b
elavl1a rbpms mms22l slc25a38b vps18 dock4a stat5a pdcd2 sec23b akap10 hif1al epas1a tal1
